Organism: Homo sapiens
Source: ScType database
Tissue: Adrenal

Expressed markers (15):
AC018643.4 CTC-537E7.1 CTD-2006K23.2 DISP2 INSRR KCNK10 NRG1-IT3 PHEX-AS1 RNU6-457P RP11-159N11.3 RP11-958J22.1 RP5-955M13.4 SILC1 snoU13 Y_RNA

Cell type: Chromaffin cells, Adrenal
